Organism: Mus musculus
Source: miEAA, miRTarBase mature

microRNAs (3):
- mmu-miR-124-3p
- mmu-miR-223-3p
- mmu-miR-9-5p

microRNA set: Slc33a1
